DAUNORUBICIN LIPOSOMAL
Homo sapiens, DGIdb

Targets (91):
- HDAC9 (histone deacetylase 9): DTC
- MAN1B1 (mannosidase alpha class 1B member 1): PharmGKB
- SOD2 (superoxide dismutase 2): PharmGKB
- ABCA1 (ATP binding cassette subfamily A member 1): PharmGKB
- FAS (Fas cell surface death receptor): NCI
- IGHMBP2 (immunoglobulin mu DNA binding protein 2): PharmGKB
- HDAC8 (histone deacetylase 8): DTC
- NRP2 (neuropilin 2): PharmGKB
- AKR7A2 (aldo-keto reductase family 7 member A2): PharmGKB
- ANXA5 (annexin A5): NCI
- AR (androgen receptor): DTC
- ATP7B (ATPase copper transporting beta): PharmGKB
- THRB (thyroid hormone receptor beta): DTC
- TOP1 (DNA topoisomerase I): DTC
- HTT (huntingtin): DTC
- SETD4 (SET domain containing 4): PharmGKB
- MIR3117 (microRNA 3117): PharmGKB
- CDA (cytidine deaminase): PharmGKB
- CYP2J2 (cytochrome P450 family 2 subfamily J member 2): PharmGKB
- IKZF1 (IKAROS family zinc finger 1): CIViC
- IDH1 (isocitrate dehydrogenase (NADP(+)) 1): JAX-CKB
- MTHFR (methylenetetrahydrofolate reductase): PharmGKB
- ABCG2 (ATP binding cassette subfamily G member 2 (JR blood group)): PharmGKB
- XDH (xanthine dehydrogenase): PharmGKB
- HDAC3 (histone deacetylase 3): DTC
- CBFB (core-binding factor subunit beta): DTC
- GSTM3 (glutathione S-transferase mu 3): PharmGKB
- DCK (deoxycytidine kinase): PharmGKB
- APP (amyloid beta precursor protein): NCI
- LINC00251 (long independently transcribed non-coding RNA 251): PharmGKB
- NOS3 (nitric oxide synthase 3): PharmGKB
- PNPLA3 (patatin like domain 3, 1-acylglycerol-3-phosphate O-acyltransferase): PharmGKB
- UGT1A1 (UDP glucuronosyltransferase family 1 member A1): PharmGKB
- SLCO4C1 (solute carrier organic anion transporter family member 4C1): PharmGKB
- ABCC9 (ATP binding cassette subfamily C member 9): PharmGKB
- HDAC10 (histone deacetylase 10): DTC
- POLK (DNA polymerase kappa): DTC
- FLT3 (fms related receptor tyrosine kinase 3): CIViC, JAX-CKB, NCI
- TOP2B (DNA topoisomerase II beta): TdgClinicalTrial
- AKR1C3 (aldo-keto reductase family 1 member C3): PharmGKB
- RUNX1 (RUNX family transcription factor 1): DTC
- AKR1C4 (aldo-keto reductase family 1 member C4): PharmGKB
- RECQL (RecQ like helicase): DTC
- TPMT (thiopurine S-methyltransferase): PharmGKB
- SLC13A3 (solute carrier family 13 member 3): PharmGKB
- MAPT (microtubule associated protein tau): DTC
- HDAC7 (histone deacetylase 7): DTC
- IDH2 (isocitrate dehydrogenase (NADP(+)) 2): JAX-CKB
- SERPINA6 (serpin family A member 6): PharmGKB
- SLC22A7 (solute carrier family 22 member 7): PharmGKB
- HDAC2 (histone deacetylase 2): DTC
- ABCB11 (ATP binding cassette subfamily B member 11): PharmGKB
- SLCO1B1 (solute carrier organic anion transporter family member 1B1): PharmGKB
- RPSA (ribosomal protein SA): NCI
- CBR1 (carbonyl reductase 1): PharmGKB
- GPX3 (glutathione peroxidase 3): PharmGKB
- DNMT3A (DNA methyltransferase 3 alpha): CGI
- KDM4E (lysine demethylase 4E): DTC
- BLM (BLM RecQ like helicase): DTC
- SZRD1 (SUZ RNA binding domain containing 1): PharmGKB
- SLCO6A1 (solute carrier organic anion transporter family member 6A1): PharmGKB
- NPM1 (nucleophosmin 1): CGI
- CYP1A1 (cytochrome P450 family 1 subfamily A member 1): NCI
- TYMS (thymidylate synthetase): NCI, PharmGKB
- ABCB1 (ATP binding cassette subfamily B member 1): NCI
- ABCC1 (ATP binding cassette subfamily C member 1 (ABCC1 blood group)): NCI
- HDAC1 (histone deacetylase 1): DTC
- CDK2 (cyclin dependent kinase 2): NCI
- HDAC11 (histone deacetylase 11): DTC
- TOP2A (DNA topoisomerase II alpha): inhibitor; ChEMBL, DTC, NCI, TdgClinicalTrial
- HDAC4 (histone deacetylase 4): DTC
- ATF5 (activating transcription factor 5): PharmGKB
- SLC15A1 (solute carrier family 15 member 1): PharmGKB
- GSTA2 (glutathione S-transferase alpha 2): PharmGKB
- KMT2A (lysine methyltransferase 2A): CGI, JAX-CKB
- HDAC5 (histone deacetylase 5): DTC
- HDAC6 (histone deacetylase 6): DTC
- BMP7 (bone morphogenetic protein 7): PharmGKB
- APEX1 (apurinic/apyrimidinic endodeoxyribonuclease 1): DTC
- WT1 (WT1 transcription factor): CIViC
- SLC22A17 (solute carrier family 22 member 17): PharmGKB
- USP1 (ubiquitin specific peptidase 1): DTC
- MIR4268 (microRNA 4268): PharmGKB
- GATA3 (GATA binding protein 3): PharmGKB
- COL1A2 (collagen type I alpha 2 chain): PharmGKB
- ABCC10 (ATP binding cassette subfamily C member 10): PharmGKB
- TYMSOS (TYMS opposite strand RNA): PharmGKB
- EHMT2 (euchromatic histone lysine methyltransferase 2): DTC
- GSTP1 (glutathione S-transferase pi 1): NCI, PharmGKB
- CPT1A (carnitine palmitoyltransferase 1A): PharmGKB
- DOK5 (docking protein 5): PharmGKB
